Organism: Homo sapiens
Source: Enrichr library Rummagene signatures
Set type: gene sets mined from supplementary tables of open-access papers
Resource: https://rummagene.com/

Labelled down (161):
SERPINE1, SFN, COPA, CLIC1, HSPA5, ENO1, PRMT1, YWHAH, EZR, EIF2S3, KRT8, EIF4A1, EIF2S1, GPC4, TPI1, YWHAZ, CHID1, APP, HSP90AB3P, KPNB1, ARPC1B, ANP32CP, PSMD13, TXNDC5, RPSA,
EIF3I, OTUB1, PABPC1, CLIC4, ACTN1, MYH9, HSP90AA4P, COL4A1, DDB1, EIF2S3B, COPS4, AHSA1, SEPTIN11, CFL1, HNRNPU, PSMD7, IGFBP4, EEF1G, ITM2B, RPS18, DPYSL2, RPLP0P6, ATP6AP2, IQGAP1, CALU,
IPO5, CAPRIN1, EIF3M, PABPC3, ST13P4, HYOU1, RACK1, EIF3L, TINAGL1, ACTR3, CCN1, MYL6, MAGOH, VCP, TFG, PDIA4, TKT, PGAM1, GNB2, HMGB1, CCT3, FST, EIF3D, PTGFRN, KRT19,
PRDX1, SF3B3, ACTR2, PPP2R1A, BUB3, ST13, FLNA, SDCBP, KARS1, KRT14, SNU13, P4HB, YWHAG, PDIA6, PGAM4, MICOS10-NBL1, EFEMP2, GANAB, IPO9, APRT, NBL1, YWHAQ, YWHAE, PSMD6, S100A11,
COPS5, PTMA, EIF3E, SIL1, PAFAH1B3, NRP2, EEF2, CCT8, VPS35, RPS12, RPSA2, TPT1P8, MMP13, TTLL12, HSP90AA1, ACTN4, CLSTN1, RANGAP1, TXNL1, TAGLN2, PTPRF, CALR, PSMA7, NUCB1, ANP32A,
HNRNPAB, ARCN1, PCNA, THBS1, RBBP7, HSPA8, BMP1, KRT7, COPE, RANBP1, PRKCSH, RPLP0, SMU1, ILF2, RAB11A, SNRPD3, ARPC2, AHCY, TPT1, CAPZB, PPA1, PCSK9, TPM3, ST13P5, BZW2,
HSP90AB1, HS3ST1, DAG1, HSP90B2P, MAN2A1, CALM1, RCC2, PAFAH1B2, SYNCRIP, HSP90B1, CCT7

Gene set: PMC5116583-srep37606-s5.xlsx-All Gene Names-Gene Names Of Down-Regulate Protein
Study: PMC5116583
